# SERPINC1

Organism: Homo sapiens
Source: miEAA, miRTarBase mature

microRNAs (32):
hsa-miR-1250-3p, hsa-miR-1306-5p, hsa-miR-130b-5p, hsa-miR-149-5p, hsa-miR-153-5p, hsa-miR-181c-3p, hsa-miR-204-5p, hsa-miR-211-5p, hsa-miR-3064-5p, hsa-miR-30a-5p, hsa-miR-30b-5p, hsa-miR-30c-5p, hsa-miR-30d-5p, hsa-miR-30e-5p, hsa-miR-3124-3p, hsa-miR-3618, hsa-miR-4446-5p, hsa-miR-4687-3p, hsa-miR-4794, hsa-miR-526b-5p, hsa-miR-578, hsa-miR-626, hsa-miR-6504-5p, hsa-miR-664a-5p, hsa-miR-6741-3p,
hsa-miR-6812-3p, hsa-miR-6845-3p, hsa-miR-6865-3p, hsa-miR-6876-3p, hsa-miR-7110-3p, hsa-miR-7974, hsa-miR-934
